microRNA set: GO0008306 associative learning
Species: Rattus norvegicus
Database: miEAA, miRWalk GO mature

microRNAs (1):
- rno-miR-34a-5p
